Relations of Homo sapiens PCDH12 in curated interaction databases, through Pathway Commons

PCDH12 interacts with ALCAM (IntAct/BioGRID) [PMID 28514442, 33961781]; CDON (IntAct/BioGRID) [PMID 28514442, 33961781]; CELSR1 (IntAct/BioGRID) [PMID 28514442, 33961781]; CELSR2 (IntAct/BioGRID) [PMID 28514442, 33961781]; CLIC3 (IntAct/BioGRID) [PMID 28514442, 33961781]; DCBLD1 (IntAct/BioGRID) [PMID 28514442, 33961781]; EFNB1 (IntAct/BioGRID) [PMID 28514442, 33961781]; FCGR1A (IntAct/BioGRID) [PMID 28514442, 33961781]; LTBP1 (IntAct/BioGRID) [PMID 28514442, 33961781]; MYBPC2 (IntAct/BioGRID) [PMID 23414517]; PCDH10 (IntAct/BioGRID) [PMID 28514442, 33961781]; PCDH17 (IntAct/BioGRID) [PMID 28514442, 33961781]; PCDH19 (BioGRID) [PMID 33961781]; PCDH7 (IntAct/BioGRID) [PMID 28514442, 33961781]; PCDHGA11 (IntAct/BioGRID) [PMID 28514442, 33961781]; PCDHGC3 (IntAct/BioGRID) [PMID 28514442, 33961781]; PTPRF (BioGRID) [PMID 33961781]; PTPRS (IntAct/BioGRID) [PMID 28514442, 33961781]; RPL23 (IntAct/BioGRID) [PMID 28514442, 33961781]; TMTC4 (IntAct/BioGRID) [PMID 28514442, 33961781].